Transcription factor: Znf281 (zinc finger protein 281)
Species: Mus musculus
Database: TFLink, small-scale evidence

Targets (1):
- Nanog (Nanog homeobox): chromatin immunoprecipitation assay, inferred by curator [GTRD, TRRUST]; PMID 29087512, 18757296, 27924024
